Kinase: NTRK1 (neurotrophic receptor tyrosine kinase 1)
Organism: Homo sapiens
Source: KEA3, mentha library
Content: binding partners from mentha

Interacting proteins (1646):
HSPA4, TCF4, TRIM33, HARS1, PDGFRA, PABPN1, ETFB, NHLRC2, STAU1, SCRIB, EIF3L, LRRC49, RARS1, VARS1, GAA, AP2A2, ADNP, AKR1B1, RFC4, NACA, SLC16A1, EIF6, RPL3, PSPC1, PABPC4,
HIP1R, PRPF19, SMS, CTBP1, HLA-A, GTF3C3, GTPBP4, USP48, CLNS1A, AARS2, UBR1, EIF2AK2, ACO2, HDAC2, CDK13, NDUFA9, SYMPK, MRPL24, CWF19L2, EIF3H, RUFY3, RBMX, PLAA, ELAVL4, MADD,
MRPS2, EXOC3, LPCAT1, HK1, OGDH, GAREM1, PIK3C2B, RANBP1, THRAP3, NCKAP1, AIFM1, RPS6KA3, TSC2, RRM1, IDE, PPWD1, GLDC, ELAVL3, IRF2BP1, UNC5C, SART1, TLK2, GIGYF2, PUM3, SNRPN,
VGF, CCT3, PLEKHH3, PPP1CB, LRRC8A, SLC27A4, ANK2, PTBP1, MTR, TMOD1, PPA1, TACC3, IGF1R, NHERF1, CCT7, DBN1, METTL16, HMGB1, DHX29, ABL2, OCRL, MAP3K1, BCLAF1, NUF2, HNRNPU,
TAX1BP1, LSG1, HK2, DCTN2, APPL1, RARS2, SRSF6, POLR1B, GNL2, ZC3HAV1, TGM3, ABCC1, IDH1, DCAF1, GTF3C2, LUC7L3, HYOU1, PUS7, ATG2B, SMCHD1, EEF1B2, MTCH2, PCBP1, FLII, PPP1R10,
ANP32B, PELP1, NEDD4, KANK2, SRBD1, PHF6, PRKAA1, DCP1A, IQGAP3, GBF1, ABCB1, MRPL19, RAB11A, SRSF11, ACTN4, CRNKL1, DDX41, CDK2, BCR, PAPOLA, BZW2, MRPL39, SRSF10, MCM2, YARS1,
GSPT1, YME1L1, TNPO2, KNTC1, GPRIN1, SCYL1, SRSF5, SRP68, URGCP, ACSL3, AAK1, RALA, PSMD2, FMNL2, EMD, GANAB, TIMM44, PARG, PGAM5, STAT3, CPT1A, COG5, CCDC6, IMMT, HNRNPC,
DDR2, RUVBL2, NAP1L1, ATP5F1B, ARIH2, MAP7D1, SNRNP70, SLC25A10, IARS1, HSPBP1, CNOT9, L1CAM, PBXIP1, TIA1, PRMT3, USP11, COPS3, MRPL28, RPS3, HTATSF1, NELFCD, EXOC5, ZSWIM8, TAF6L, SEPTIN2,
EXOC1, U2AF2, MTA2, ATAD3B, USP4, USP9X, LUC7L2, GPKOW, COPB2, DHX9, LEMD3, POLR1C, TMEM132A, EPRS1, ARG1, HDLBP, SRPRA, SFN, HSD17B4, ANKRD17, HNRNPUL2, MIA3, HSPA1A, KIF2C, RAP1A,
AFG3L2, NEK9, ARVCF, CS, WDR82, KPNB1, SHC1, USP7, DNAJC9, CEBPZ, ANKLE2, ERLIN1, ETFA, PURA, MRPL44, PPP6R1, RBM4, CEP97, RABGEF1, COPS6, SRP54, PSMC2, HAUS6, DIS3L2, DDX5,
PDPR, WDHD1, SEC24D, HSD17B12, KIF5B, UBA1, DPYSL4, BRD3, KIF11, USP10, PLXNA4, NCAPG, COLGALT1, PFKL, AMFR, PDGFRB, POLR2A, TOMM70, ARHGEF40, METAP2, STAT5B, PIK3CB, PPIB, PPP1CA, PRPF40A,
CLGN, CALR, FIP1L1, NAA15, NUP205, CTNNA2, DLG1, RTF1, IPO5, CLTC, MRPS22, STT3A, NTF3, EXD2, RPS13, LARS1, VIM, HLTF, ECH1, VCL, LTN1, EPS15, RUVBL1, LETM1, GSE1,
RBFOX2, MSH3, TRIO, PPME1, PAFAH1B3, RHOT1, RPS5, FDPS, DNM1L, CTPS1, RSL1D1, MAPK1, DKC1, AP3M1, NIBAN2, PRPF8, DECR1, SMARCA4, NUP188, P4HB, NOC2L, DBR1, CLASP2, ERCC6L, KCNH2,
FSD1, PUM1, CRACD, HBS1L, ARPC2, UBAP2, APEX1, SCFD1, PLEKHA6, POLR3B, CUL1, AP1G1, ANP32A, HSD17B11, DDX3X, RPL15, PAFAH1B1, DAB2IP, EML5, PPP5C, USP19, TTK, RANBP6, H1-10, PPM1E,
RPAP1, PCDHB3, RNMT, SEC23A, TTC28, DVL2, PDE4B, PRPSAP2, GNB1, FERMT2, YWHAB, NSUN2, PHB2, MRE11, EIF2A, ATP1B1, SLC25A5, ACTR1A, MARCKSL1, ARAP3, NANS, NAA16, SYT4, USO1, PSMD8,
PGRMC2, TRMT1L, CAPN2, LRWD1, EXOC4, SET, RPL18, MRPL15, KDM3B, COG1, CNN3, SRGAP2, ACBD3, NAMPT, GART, VAC14, RTN4, ZNF609, PCMT1, FXR2, PTPN1, YBX1, PCF11, OSBP, ATXN2L,
SEC24A, RRP12, BZW1, CNP, ABI2, WWP2, RFC5, MTHFD1L, WDR7, CCT4, RNGTT, PHGDH, SUPT5H, TPTE, NUP160, PCK2, EXOC6, DDX39B, CSNK1A1, SUMO4, RBM26, CACTIN, UGDH, CTNND1, SSR1,
RBL1, XPOT, ZNF316, MRPS9, HCFC1, GARS1, MDH1, TJP1, FARSA, PKM, HECTD3, HSPA6, CAMSAP2, MAP4K5, MAPK7, PDCD6IP, LYN, DDX19A, HSDL1, MCM4, TPI1, SOS1, CBR1, CSDE1, ASNS,
THUMPD3, XPO1, MYBBP1A, PLD3, NUP54, DDX20, MTREX, NDC80, ISOC1, ZNF629, EIF4A1, CAV1, C1QBP, NUP210, GAK, CERK, GPHN, XRN2, MAP4K3, AP2A1, NCAPG2, PSMC6, ATP1A1, NPEPPS, H1-2,
PLS3, CUL4B, AVL9, AGK, CNOT12, XRCC1, HERC4, COPS4, DDX10, HDAC6, RBM15, LPCAT2, POP1, CDC37, NCAPD2, STRN3, UBC, DDX23, MARK2, EFTUD2, CIP2A, FKBP5, EPB41L5, GAREM2, MRPL3,
IPO8, DNMT1, NARS1, NTRK1, PKN1, ASAP2, COPS5, PSMD3, CAT, GRN, MAP1A, PRDX4, HSP90AB1, SEPTIN9, VPS16, SQSTM1, PRIM2, JUP, SLC25A22, POLRMT, EIF3D, SCAMP3, ISLR2, TFB2M, EIF4A3,
KLC4, TBCD, SEC23B, RNF214, STAM, ATP7A, LEO1, PGK1, AHCY, TGM1, OGFR, HNRNPUL1, SGPL1, SND1, MIOS, KIFAP3, YWHAE, CIC, ELAC2, EPN1, MCM6, ABL1, FASTKD4, CCDC47, RABL6,
TOP1, AFDN, ABCD1, PLCG1, RPS4X, APMAP, BOP1, INTS4, LAP3, ERO1A, SEC23IP, PPIL2, UNC5B, ALDOC, DOCK4, SEC24C, PGM1, AKAP1, CSE1L, BICD1, SMC2, CPSF3, HNRNPA2B1, CKAP5, TCAF1,
IMPA1, AFG2B, LRRC41, NUP155, DDX31, FAM171A1, YTHDC2, MCCC2, FUS, SNX27, EIF3A, COG4, ABCD2, ROCK1, RDH11, SRPK2, ESD, SMARCD1, GDAP1, HNRNPA0, TBC1D10B, GPSM1, FANCI, SV2A, WRNIP1,
UGGT1, ASAP1, S100A9, ITGAV, IPO9, CCT5, SBNO1, MAGED1, RPL29, DHX30, SEC63, ABCE1, HNRNPR, PTPN12, LGR5, GTF3C4, NUDT21, THYN1, WASL, RNH1, MATK, P3H1, GATAD2B, RBM14, ABCD3,
CTR9, YTHDF3, SSB, LIMCH1, FEN1, VPS51, CDC45, SRRT, CHUK, MYO6, RSRC2, MED1, TPR, OGA, MED14, KPNA2, SMARCC1, ATXN2, LMNB2, C2CD5, NAA10, GIPC1, LTF, RFC3, TCERG1,
RET, DNAJC11, ATP5F1A, RPS6, DBNL, TTN, GIT1, RABEP2, RFC1, IDH3B, GAB1, GBA1, OLA1, FASN, RPL4, RABGAP1, CHD4, PUM2, GYS1, ARCN1, TSG101, EEF1A1, TXNRD1, DHX15, GOT2,
MTHFD1, PSMC4, ARPC1B, RPL13, UTP25, POLR2B, MARCKS, NRCAM, NOC3L, ZW10, ALCAM, UBE3A, PAPSS1, RBM15B, CWC22, GTF3C5, ITGB1, SMARCD2, MRPS7, NGFR, SMARCC2, CKAP4, DDOST, BAG6, INTS5,
LYZ, PAK2, NAA25, ALDH16A1, SLC1A5, TECR, LMNA, EIF5, TRA2B, FARP1, TUBG1, ATP2C1, RB1, SARS1, IRF2BP2, SLC25A13, PSME2, RBM42, NPLOC4, BCCIP, SARM1, LRRFIP1, POLA1, CTNNB1, ACTR3,
XRCC6, KLC2, COG7, RRBP1, OAS3, VPS33A, GEMIN4, LBR, MORC2, BEND3, NUP88, DHX8, TFG, SMCR8, CLUH, GLG1, FANCD2, TMPO, CCDC124, PPIP5K2, PFN1, ELP1, DSG1, CEP131, INTS3,
MFN1, UBA2, GTF2F2, IARS2, ELAVL1, NCAPH, ATP13A1, BTN1A1, RHOBTB3, OFD1, MED17, GAB2, ACADVL, EIF4G1, RPL10, PHLDB1, SNX17, ACVR1B, POR, ACTN1, GLUD1, CACYBP, ARHGAP17, PDHB, LUC7L,
TRA2A, PARP1, HSPA4L, G3BP2, OSBPL8, EEF2, GOLGA3, CCP110, DARS1, IGSF3, RPRD2, UBA6, TUBB2B, HUWE1, TPM3, ZKSCAN1, EIF4G3, THOP1, PIKFYVE, DCX, HEATR1, PITPNB, CTTNBP2NL, TOM1, NUP85,
DDB1, RSRC1, HDGF, HACD3, PAK4, CYFIP2, FHOD1, PSAT1, ACAT2, PPM1F, ACADM, EXOSC4, RPL8, RPL5, MAP4, TUBGCP3, HNRNPA1, GTPBP1, APEH, HSPD1, MAT2A, SMG8, TNPO1, CLPTM1L, KIF4A,
RSBN1L, ADSL, FASTKD5, GNPAT, CPSF1, PYCR1, SF1, PRDX6, HADHB, ZNF598, DFFA, CDK1, SNW1, DDX46, PSMD1, GPI, ARHGAP32, HACL2, NOTCH3, VAPB, GNL1, STIP1, RPS6KA1, COG2, CNOT1,
TAOK1, AP3B1, CPSF7, MRPS35, NDUFA10, KIF14, RANBP9, SRP72, SUGT1, DHX38, ABCF3, H4C16, DNAJB6, MIB1, MTCL3, RPL9P8, MCCC1, PPP6R3, UBAP2L, CEP170, TUBA1A, ALDH2, PSMD13, CPSF2, JAK1,
HOOK3, SH3PXD2B, MEX3A, MOV10, ACAT1, AP1M1, TRMT10C, PANK4, PMS1, SMARCA5, LIG1, U2AF1, TUBGCP2, HEATR6, AGL, MOGS, TMEM33, PALS2, DYNC1LI1, PPP4R3B, EIF3F, PRRT4, CARS1, ACIN1, VPS26A,
AP2B1, RAB3GAP2, MRPL38, PYCR2, DDX56, WASHC5, SDAD1, PDCD4, ANKFY1, PLK1, AFG2A, PIK3R1, SFXN1, TCOF1, RAP1GDS1, KPNA3, RCC2, LCMT2, MRI1, AGPS, VAPA, SRSF9, NES, XPO7, STXBP1,
PHOX2A, PTPN22, HNRNPA3, TONSL, WAPL, ANKRD28, LGALS3BP, PRPF4, GLRX3, PLXNB2, NUP50, SBF2, GAPDH, MCM5, PSMC5, MAPRE1, RAD50, IFT81, STOML2, DPYSL5, TBL3, ANXA6, PSMC1, RALGAPB, MCM7,
MSI2, VWA8, CHERP, CFL1, ORC3, VPS33B, PLRG1, DSP, ARHGDIA, CCT6A, ROCK2, ACTR2, DSC1, RBM12, CHGA, GRB2, SRSF7, ASCC3, FIGNL1, VPS18, KLHL22, NUCLEOLIN, LRRN3, DLD, NDUFS1,
CTNNA1, PRKCSH, BTAF1, EDC4, SH2B2, ANKRD44, RNF20, KIF13B, INA, VANGL2, ISYNA1, AKAP8L, PNN, TXN, SSRP1, RPS25, FABP3, OAT, LRCH3, U2SURP, RALY, SENP3, EIF3G, CUX1, RPN2,
PPP6R2, DDX28, HAUS5, KLC1, KPNA6, ECPAS, NUP133, VPS45, RNF40, DIS3, LPIN1, TRIP4, ALDH1B1, ATP2A2, RTL1, TCF12, GET3, KIF26B, PIK3C2A, MCM3, CBLB, PTPRB, PICALM, ESYT2, IGF2BP3,
UBE4B, SLC12A2, VAT1, PPP4R3A, TRAF6, LMAN1, VIRMA, PML, PPFIA1, NPM1, BCAP31, RINT1, NGF, CCT2, WASHC2A, PRUNE1, STT3B, BLVRA, CPD, PTPRS, STRN4, LTA4H, NTRK3, ADAR, EIF3M,
COPG2, LRCH1, CCAR1, ELP3, PCDHGC3, MEPCE, ZNF574, PHLDA3, EEF1G, FBL, PRRC2A, USP39, RACK1, OSBPL11, OXCT1, NAT10, TMEM43, USP8, LSS, PTCD3, YWHAZ, RAB3GAP1, BRAT1, CDH2, PRP4K,
SCCPDH, USP14, CHCHD3, GNAO1, PROX1, UCHL1, CAD, ARAP1, COG3, PAICS, LMAN2, MAP1B, POLE, SUN2, DNAJC2, HNRNPD, TBC1D15, ACTL6A, LAS1L, SLC25A3, SH2B1, TRAPPC11, APPL2, GNA13, ENO1,
GNE, SRSF2, MARS1, PSMA7, CDC42BPA, RIOK1, ENO2, TRAP1, VDAC1, UPF2, ERLIN2, HMGB2, USP5, UFL1, QRICH1, BUB3, SACM1L, PCM1, MTA1, TRIM28, DHX57, NOMO1, CLINT1, ATL1, RPH3A,
MFN2, PSMD14, LARP1, CAPRIN1, CDC73, DAP3, AQR, PSMD6, NAA35, PSMA5, CSNK2A1, IRGQ, SAFB, PSMA3, CDK6, PDE12, PSMA6, SAE1, TMX3, PTPRR, KYAT3, IK, EIF2B5, DDX18, DHX16,
PTPRJ, EIF3C, SNX2, PACS1, PC, ARHGEF2, HERC5, NMT1, SMC3, SORBS1, SEC24B, TARS1, DVL3, EDC3, NUP93, MSH6, HADHA, CKMT1B, RO60, CAMSAP1, PPP1R12A, PPIA, RANBP3, FKBP3, GNL3,
LIMA1, MED12, HSPA8, CCDC88A, TEX10, AGAP3, NUMA1, ANXA11, SEZ6L2, EPHA2, SEC61A1, PRDX1, FMNL3, ELOA, HNRNPAB, MAP4K4, PRPS1, MED23, NRDC, PSMD11, NAE1, RPL7A, RBM28, GOLIM4, SGSM3,
NKRF, HAX1, DDX27, PTPRC, RHOT2, LSM14B, PFKM, TRIP13, MCMBP, SOS2, PGAM1, DDX39A, GSTP1, RASA1, PDS5B, FAM120A, HSPB1, TLN1, KDM1A, SAMHD1, DDX1, PCBP2, UPF1, UQCRC2, ZNF207,
PRPF6, BSG, SMPD4, SNRNP200, RIC8A, OPA1, ATG7, SRPK1, ARFGEF1, WASF2, CLIC1, PREP, TKT, CLTA, KIF3A, PA2G4, ABCB7, DCD, VPS52, GPD2, GEMIN5, WDR1, ZC3H18, SYNPO2, PPID,
SERPINH1, DNAAF5, PXDN, PTPN9, PDS5A, FKBP4, HAT1, RECQL, IDH2, IPO7, LSM14A, EIF4E, HSP90AA1, UBQLN1, SRC, DNAJA1, TPP2, DPYSL2, NELFA, EPS15L1, SPTLC2, GET4, HNRNPK, WDR5, CHD1L,
ZYG11B, PTPRG, PDLIM5, PTPRF, RABEP1, ATAD3A, LARP7, PDHA1, RPS8, TTC27, PPP2R2A, NUP214, DIP2B, CRMP1, SAP30BP, NOL9, PTPN6, CLPX, DCPS, MARK3, EZR, STRN, SH3PXD2A, SDHA, TSLIG3B,
SMC1A, TUBB3, EIF3B, ACO1, KIDINS220, AP3B2, EXOC8, MSH2, GDI1, USP15, PPFIBP1, NCAM1, DRG1, CDK5, IPO4, SMARCAD1, SORD, HP1BP3, EIF4G2, STK11IP, RGS19, SBF1, NT5C2, SMC4, LRRC47,
HSPA9, ATIC, WDR77, XPO4, ME2, ARID4B, INPPL1, SRRM2, FOXK1, NDUFS2, CSTF3, ACAA2, EIF4H, TXNL1, CAP1, NOP2, FLNA, SIN3A, KPNA1, PIBF1, ARHGEF1, KIF3B, MYH10, CHD1, UBQLN2,
SMC6, IGLL5, SARS2, PFAS, PSMA1, CLIC4, DNM2, HNRNPM, TRIM46, DDX21, SMARCA1, FRS2, PSMA4, KIF21A, AIMP1, COPB1, HNRNPDL, EEF1D, VPS11, ZC3H7A, ZCCHC8, ERCC4, LCN1, RPSA, FSCN1,
MMS19, GNAS, MAPK8IP3, NOM1, GGH, CARM1, MYO1B, CALD1, XRCC5, RPS2, PSMA2, AP3D1, PPP2R5D, PNPLA6, AASDHPPT, ILF3, RELA, MAGED2, EIF2S1, TOR1AIP1, DDX17, CCNT1, KHSRP, CAPN7, NEMF,
HELLS, VPS35, DPP9, ATP1A3, FXR1, RPL7, TANC1, AGO2, TOP2B, STAT1, PIK3CA, FTSJ3, PRMT5, LANCL1, C7, RPL19, PTPN23, XPR1, PATL1, CTPS2, DLGAP5, EXOC2, PIGT, SPTAN1, SYT1,
SPTBN1, LDHB, ZNF497, MCM10, IPO13, SKIC2, EIF3I, FADS2, PALLD, SREK1, CLPTM1, WRN, HNRNPF, PDIA4, NSF, SHC3, FOCAD, RBM39, MTCL2, RPAP3, PGLS, PTPRO, TMEM131, TRIM24, FARSB,
SFPQ, MAP1S, RP9, NIPSNAP2, TUBGCP6, FMR1, PRKD2, DPP3, TRAPPC12, CDC5L, SF3A1, NCAPH2, UHRF1, ABCF1, REPS1, G3BP1, AK2, DDX24, TNK2, GAPVD1, HNRNPH1, ROR2, PRRC2C, ERCC2, KIF2A,
RPA1, PSMD7, ATP2B1, RTCB, FUBP1, ASPSCR1, AIMP2, RASA4, TFRC, CSNK1E, H2BC13, CPNE1, DICER1, DCK, EPB41, XAB2, VPS8, VPS26B, PPP4R1, ST13, KIF15, PPP2R1A, STAG2, RPL13A, IRS2,
CDC27, ACOT7, QKI, SRPRB, EIF2S2, COPG1, MYO1C, NUDC, NOP58, STRA6, SLC25A11, ATP6V1A, WDR26, EIF3J, CALU, NASP, TBK1, ARHGEF11, RPS3A, TAF6, PTPN11, SCYL2, RAB5C, AMPD2, STRIP1,
GNAI3, EGFR, CKB, TCP1, NCSTN, ZC3H11A, TUFM, STRAP, MON2, INPP4A, TSLIG3A, AP1B1, TALDO1, TPM4, H1-5, GOLGA2, HNRNPL, MYH9, SFXN3, CCAR2, CUL5, PPP2CA, NACAD, ECHS1, IRF2BPL,
INSR, OSBPL9, UNC45A, HIP1, CPSF6, KHDRBS1, DHTKD1, SLC25A1, INTS6, LRPPRC, CBL, DDX42, ANKRD13A, NCAPD3, PIK3C3, MICAL1, ANXA5, CCT8, RRM2, RPS9, NUDT5, DNAJA2, TBC1D4, TTI1, ILF2,
NUDCD1, ADGRL2, SEC31A, HADH, PHKB, DDX55, LRRC59, ADD1, GFPT1, IFT122, DCTN1, GTF2I, VAV2, SLC25A6, EIF4B, LONP1, PRPF31, RNF31, NCLN, RPL14, PRKCA, EHD1, XRN1, ALDH18A1, ARGLU1,
LIG3, MDH2, PPAT, NEDD4L, CD2BP2, VCPIP1, PNPT1, DLAT, ALDOA, UBE4A, SFSWAP, MSTO1, PTK7, RPL17, WDR35, AFTPH, MYEF2, DPM1, SYT11, DDX6, MATR3, WDR70, WASF1, UQCRC1, PDCD11,
LARP4, SEL1L, TBC1D5, NNT, MFAP1, OTUB1, XPNPEP1, AUP1, ARHGEF12, WASHC4, TUBGCP5, SCAF8, RRP1B, MAD1L1, COPE, GFM1, PIK3R2, TMEM59, VDAC3, ERP29, RNPEP
